Curated Gene Ontology annotations of one organism
Evidence codes: IPI physical interaction; ISS sequence or structural similarity

host cell nucleus (cellular component, GO:0042025)
- Q64754 (Pre-hexon-linking protein IIIa): located in, ISS
- POL (DNA polymerase): located in, ISS

viral translational shunt (biological process, GO:0039704)
- L4 (Shutoff protein): involved in, ISS

protein binding (molecular function, GO:0005515)
- 8 (Protein GAM-1): enables, IPI with UniProtKB:Q66K89 PMID:12730668

Organism: Fowl aviadenovirus 1
